# Endoxifen

Organism: Homo sapiens
Source: DSigDB
Evidence: ChEMBL activity

Targets (1):
- ESR1 (estrogen receptor 1)
